Organism: Caenorhabditis elegans
Source: Gene Ontology annotations
Aspect: biological process
Evidence codes: IBA biological aspect of ancestor

Genes annotated directly: involved in, IBA (7):
K09A9.6, mca-1, trp-2, mca-3, spe-41, mca-2, trp-1

GO term: regulation of cytosolic calcium ion concentration
Any process involved in the maintenance of an internal steady state of calcium ions within the cytosol of a cell or between the cytosol and its surroundings.
Identifier: GO:0051480
Synonyms: calcium ion homeostasis in cytosol; cytosolic calcium ion concentration regulation; regulation of calcium ion concentration in cytosol
Parent terms: is a intracellular calcium ion homeostasis
